rRNA transport (GO:0051029)
Saccharomyces cerevisiae, YeastEnrichr library GO Biological Process 2018

Set type: genes annotated to a Gene Ontology biological process

Genes (18):
- RNA1 (GTPase-activating protein RNA1)
- RPS0A (40S ribosomal protein uS2 RPS0A)
- RPS0B (40S ribosomal protein uS2 RPS0B)
- RPS10A (40S ribosomal protein eS10 RPS10A)
- RPS10B (40S ribosomal protein eS10 RPS10B)
- RPS15 (40S ribosomal protein uS19 RPS15)
- RPS18A (40S ribosomal protein uS13 RPS18A)
- RPS18B (40S ribosomal protein uS13 RPS18B)
- RPS19A (40S ribosomal protein eS19 RPS19A)
- RPS19B (40S ribosomal protein eS19 RPS19B)
- RPS2 (40S ribosomal protein uS5 RPS2)
- RPS26A (40S ribosomal protein eS26 RPS26A)
- RPS26B (40S ribosomal protein eS26 RPS26B)
- RPS28A (40S ribosomal protein eS28 RPS28A)
- RPS28B (40S ribosomal protein eS28 RPS28B)
- RPS3 (40S ribosomal protein uS3 RPS3)
- RPS5 (40S ribosomal protein uS7 RPS5)
- SRM1 (Ran guanyl-nucleotide exchange factor)
